Organism: Homo sapiens
Source: miEAA, NPInter mature

microRNAs (33):
- hsa-miR-1207-3p
- hsa-miR-1231
- hsa-miR-1271-5p
- hsa-miR-1275
- hsa-miR-181a-2-3p
- hsa-miR-182-3p
- hsa-miR-2110
- hsa-miR-216b-5p
- hsa-miR-219a-2-3p
- hsa-miR-30b-3p
- hsa-miR-3184-5p
- hsa-miR-3192-5p
- hsa-miR-331-3p
- hsa-miR-376a-3p
- hsa-miR-376b-3p
- hsa-miR-423-3p
- hsa-miR-423-5p
- hsa-miR-424-3p
- hsa-miR-4259
- hsa-miR-4270
- hsa-miR-4282
- hsa-miR-4283
- hsa-miR-4307
- hsa-miR-486-3p
- hsa-miR-511-5p
- hsa-miR-548c-3p
- hsa-miR-571
- hsa-miR-625-3p
- hsa-miR-635
- hsa-miR-744-3p
- hsa-miR-761
- hsa-miR-940
- hsa-miR-96-3p

microRNA set: PRKACA
